Organism: Xenopus tropicalis
Source: Gene Ontology annotations
Aspect: molecular function
Evidence codes: IEA electronic annotation

Genes annotated directly (1):
- ntf3: enables, IEA

Further genes annotated to more specific terms (4):
ppip5k1, ngf, bdnf, ntf4

GO term: neurotrophin receptor binding
Binding to a neurotrophin receptor.
Identifier: GO:0005165
Parent terms: is a cytokine receptor binding
Child terms with annotated genes: nerve growth factor receptor binding (4)
